Organism: Homo sapiens
Source: CellMarker 2.0
Tissue: Fetal kidney
Condition: normal

Marker genes (3):
- TIMP3 (TIMP metallopeptidase inhibitor 3): experiment (PMID 31604275)
- PECAM1 (platelet and endothelial cell adhesion molecule 1): experiment (PMID 31604275)
- PLVAP (plasmalemma vesicle associated protein): experiment (PMID 31604275)

Cell type: Vasculature cell, Fetal kidney
Papers: Spatiotemporal immune zonation of the human kidney. Science (New York, N.Y.) 2019 (PMID 31604275)
